Organism: Homo sapiens
Source: HGNC gene groups

Type 1 kinases (7):
- TGFBR1 (transforming growth factor beta receptor 1)
- BMPR1B (bone morphogenetic protein receptor type 1B)
- BMPR1A (bone morphogenetic protein receptor type 1A)
- ACVR1 (activin A receptor type 1)
- ACVRL1 (activin A receptor like type 1)
- ACVR1B (activin A receptor type 1B)
- ACVR1C (activin A receptor type 1C)

Type 2 kinases (5):
- ACVR2A (activin A receptor type 2A)
- ACVR2B (activin A receptor type 2B)
- AMHR2 (anti-Mullerian hormone receptor type 2)
- BMPR2 (bone morphogenetic protein receptor type 2)
- TGFBR2 (transforming growth factor beta receptor 2)

Gene group: Receptor serine/threonine kinase family (RSTK)
Identifier: HGNC group 344
Parent terms: subgroup of Receptor kinases; subgroup of TKL kinase families
Child terms with annotated genes: Type 1 receptor serine/threonine kinases (7); Type 2 receptor serine/threonine kinases (5)
